ARTERY DISEASE
Homo sapiens, Enrichr library Jensen DISEASES Curated 2025

Set type: genes associated with a disease
Resource: http://diseases.jensenlab.org/

Genes (39):
- ABCA1 (ATP binding cassette subfamily A member 1)
- ABCC6 (ATP binding cassette subfamily C member 6)
- ACTA2 (actin alpha 2, smooth muscle)
- AGT (angiotensinogen)
- AGTR1 (angiotensin II receptor type 1)
- APOA1 (apolipoprotein A1)
- APOB (apolipoprotein B)
- APOBR (apolipoprotein B receptor)
- ATP2B1 (ATPase plasma membrane Ca2+ transporting 1)
- BGN (biglycan)
- BMPR2 (bone morphogenetic protein receptor type 2)
- CETP (cholesteryl ester transfer protein)
- COL3A1 (collagen type III alpha 1 chain)
- EDNRA (endothelin receptor type A)
- EIF2AK4 (eukaryotic translation initiation factor 2 alpha kinase 4)
- ELN (elastin)
- ENPP1 (ectonucleotide pyrophosphatase/phosphodiesterase 1)
- FBN1 (fibrillin 1)
- FOXE3 (forkhead box E3)
- IPO8 (importin 8)
- LDLRAP1 (low density lipoprotein receptor adaptor protein 1)
- LOX (lysyl oxidase)
- LPA (lipoprotein(a))
- MFAP5 (microfibril associated protein 5)
- MFGE8 (milk fat globule EGF and factor V/VIII domain containing)
- MYH11 (myosin heavy chain 11)
- MYLK (myosin light chain kinase)
- NOS2 (nitric oxide synthase 2)
- NOS3 (nitric oxide synthase 3)
- PRKG1 (protein kinase cGMP-dependent 1)
- PTGIS (prostaglandin I2 synthase)
- RNF213 (ring finger protein 213)
- RSAD2 (radical S-adenosyl methionine domain containing 2)
- SELE (selectin E)
- SMAD3 (SMAD family member 3)
- TGFB2 (transforming growth factor beta 2)
- TGFBR1 (transforming growth factor beta receptor 1)
- TGFBR2 (transforming growth factor beta receptor 2)
- THSD4 (thrombospondin type 1 domain containing 4)
